# muscle contraction

Organism: Macaca mulatta
Source: Gene Ontology annotations
Aspect: biological process
Evidence codes: IBA biological aspect of ancestor; IEA electronic annotation

A process in which force is generated within muscle tissue, resulting in a change in muscle geometry. Force generation involves a chemo-mechanical energy conversion step that is carried out by the actin/myosin complex activity, which generates force through ATP hydrolysis.

Genes annotated directly (1):
- MYH4 (myosin heavy chain 4): involved in, IBA; IEA

Genes annotated directly: involved in, IEA (22):
- CACNA1C (calcium voltage-gated channel subunit alpha1 C)
- CACNA1D (calcium voltage-gated channel subunit alpha1 D)
- CACNA1S (calcium voltage-gated channel subunit alpha1 S)
- CALD1 (caldesmon 1)
- CHRNB1 (cholinergic receptor nicotinic beta 1 subunit)
- CHRND (cholinergic receptor nicotinic delta subunit)
- CHRNE (cholinergic receptor nicotinic epsilon subunit)
- CHRNG (cholinergic receptor nicotinic gamma subunit)
- CLCN1 (chloride voltage-gated channel 1)
- DMD (dystrophin)
- GLRA1 (glycine receptor alpha 1)
- KCND2 (potassium voltage-gated channel subfamily D member 2)
- KCNIP2 (potassium voltage-gated channel interacting protein 2)
- MYH6 (myosin heavy chain 6)
- MYL1 (myosin light chain 1)
- MYL11 (myosin light chain 11)
- MYL3 (myosin light chain 3)
- MYL4 (myosin light chain 4)
- MYL6 (myosin light chain 6)
- MYL6B (myosin light chain 6B)
- TTN (titin)
- UTRN (utrophin)

Genes annotated directly: involved in, IBA (14):
A0A5F8APT4 H9H3N9 LMOD1 LMOD2 LMOD3 MYH13 MYH3 TMOD1 TMOD2 TMOD3 TMOD4 TPM2 TPM3 TPM4

Further genes annotated to more specific terms (77):
ALDOA ANK2 ATP1B1 ATP2B4 BDKRB2 C9H10orf71 CACNA2D1 CACNB2 CASQ2 CHRNA1 CSRP3 DLG1 EDN1 EDN2 EDN3 EDNRA EDNRB GAA GPD1L GRK2 GSN HTR1D HTR2B HTR7 JSRP1
KCNA5 KCNE3 KCNE4 KCNE5 KCNH2 KCNJ2 KCNJ5 KCNJ8 KCNMA1 KCNQ1 MB MRPS6 MYH14 MYL2 MYL9 MYLK MYLK2 NEUROG1 PGAM2 PIK3CA PKP2 PTGER3 PVALEF ROCK1 ROCK2
RYR1 RYR2 RYR3 SCN11A SCN1A SCN1B SCN2B SCN3B SCN4B SCN5A STAC STAC2 STAC3 SULF1 SULF2 SYNM TIFAB TNNC1 TNNC2 TNNI1 TNNI2 TNNT1 TNNT2 TNNT3 TPCN2
TPM1 VPS54

Identifier: GO:0006936
Parent terms: is a muscle system process
Child terms with annotated genes: smooth muscle contraction (22); striated muscle contraction (69); muscle filament sliding (3)
